# glycine decarboxylation via glycine cleavage system

Organism: Bos taurus
Source: Gene Ontology annotations
Aspect: biological process
Evidence codes: IBA biological aspect of ancestor; IEA electronic annotation; ISS sequence or structural similarity

The chemical reactions and pathways resulting in the breakdown of glycine by oxidative cleavage to carbon dioxide, ammonia, and a methylene group, mediated by enzymes of the glycine cleavage complex.

Genes annotated directly (3):
- AMT (aminomethyltransferase): involved in, IEA; ISS; IBA
- GLDC (glycine decarboxylase): involved in, IBA
- LOC132346346 (glycine cleavage system H protein, mitochondrial-like): involved in, IEA

Genes annotated directly: involved in, IEA; IBA (4):
LOC614208, E1BDC8, A0A3Q1NNL4, GCSH

Identifier: GO:0019464
Parent terms: is a glycine catabolic process
